Organism: Mus musculus
Source: miEAA, GO Annotations indirect mature

microRNAs (1):
- mmu-miR-124-3p

microRNA set: cerebral cortex GABAergic interneuron development (GO:0021894)
